Organism: Drosophila melanogaster
Source: FlyBase gene groups

Unclassified aminoacyltransferases (AAGT-U) (2):
Ate1, Tg

Glutaminyl cyclases (QC) (4):
- CG32413 (uncharacterized protein)
- CG6168 (uncharacterized protein)
- isoQC (iso Glutaminyl cyclase)
- QC (Glutaminyl cyclase)

Ubiquitin-like protein transferases (ULT) (199):
ari-1, ari-2, Atg10, Atg12, Atg3, Atg5, ben, bon, Bre1, Bruce, Cbl, cerv, CG10254, CG10761, CG10862, CG10916, CG11360, CG11414, CG12099, CG12362, CG12477, CG1317, CG13344, CG13442, CG13481,
CG13605, CG13994, CG14435, CG14646, CG14739, CG14983, CG15141, CG15286, CG15814, CG16781, CG17019, CG17030, CG17329, CG17717, CG17721, CG17991, CG2218, CG2574, CG2617, CG2681, CG2924, CG2991, CG31642, CG31807, CG31835,
CG32847, CG33144, CG33552, CG3356, CG34308, CG34375, CG3473, CG3526, CG3894, CG40045, CG4080, CG42299, CG42300, CG4238, CG42585, CG43058, CG4325, CG44271, CG4502, CG5087, CG5334, CG5347, CG5440, CG5555, CG5823,
CG6179, CG6923, CG7220, CG7326, CG7376, CG7656, CG7694, CG7747, CG8141, CG8188, CG8419, CG9014, CG9855, Cnot4, ctrip, dgrn, Diap1, Diap2, dnr1, dor, dx, eff, elfless, elgi, Fancl,
gol, gzl, Hakai, HDAC4, Hecw, HERC2, Herc4, hiw, HUWE1, hyd, I-3, Iru, Kaz, Kcmf1, Kpc1, lmgA, Ltn1, LUBEL, lwr, mdlc, mei-P26, mib1, mib2, Mkrn1, Mrgn1,
msl-2, Mul1, mura, mus302, narya, Nedd4, nenya, neur, Neurl4, nopo, Nse1, Nup358, park, Pex10, Pex12, Pex2, Pits, Pli, poe, POSH, Prp19, qjt, Rabex-5, Rchy1, Rnf11,
Rnf146, RNF220, Roc1a, Roc1b, Roc2, roq, Sce, sina, sinah, sip3, Smurf, snama, snky, sordd1, sordd2, Sou, sr, stc, STUB1, Su(dx), Su(var)2-10, Taf1, tey, tn, tna,
Topors, Traf6, Trc8, Trim9, Ubc10, Ubc2, Ubc4, Ubc6, Ubc7, Ubc84D, Ubc87F, UbcE2H, UbcE2M, Ube3a, Ube4A, Ube4B, Ubr1, Ubr3, Ufc1, Ufd4, Ufl1, vih, vilya, Vps11

Gene group: Aminoacyltransferases (AAGT)
Identifier: FBgg0001208
Parent terms: subgroup of Acyltransferases (AT)
Child terms with annotated genes: Unclassified aminoacyltransferases (AAGT-U) (2); Glutaminyl cyclases (QC) (4); Ubiquitin-like protein transferases (ULT) (199)
